Gene list: Mediator complex
Species: Homo sapiens
Database: Harmonizome dataset CM4AI U2OS Cell Map Protein Localization Assemblies
Description: A protein complex that interacts with the carboxy-terminal domain of the largest subunit of RNA polymerase II and plays an active role in transducing the signal from a transcription factor to the transcriptional machinery. The mediator complex is required for activation of transcription of most protein-coding genes, but can also act as a transcriptional corepressor. The Saccharomyces complex contains several identifiable subcomplexes: a head domain comprising Srb2, -4, and -5, Med6, -8, and -11, and Rox3 proteins; a middle domain comprising Med1, -4, and -7, Nut1 and -2, Cse2, Rgr1, Soh1, and Srb7 proteins; a tail consisting of Gal11p, Med2p, Pgd1p, and Sin4p; and a regulatory subcomplex comprising Ssn2, -3, and -8, and Srb8 proteins. Metazoan mediator complexes have similar modular structures and include homologs of yeast Srb and Med proteins. (Gene Ontology, GO_0016592)
Set type: biological term
Association: protein-biological term associations from integrated AP-MS interactions and IF imaging
Measurement: association by data aggregation

Genes (27):
MED9 MED18 MED6 MED12 CDK8 ILK CCDC138 MED7 MED17 MED27 CCNC MED15 MED23 MED19 PDZK1 MED31 MBD4 MED22 MED4 RSU1 MED13 MED21 MED30 MED25 MED28
MED14 CDK19
